# endoribonuclease activity, cleaving miRNA-paired mRNA

Organism: Mus musculus
Source: Gene Ontology annotations
Aspect: molecular function
Evidence codes: IEA electronic annotation; ISO sequence orthology; ISS sequence or structural similarity

Catalysis of the endonucleolytic cleavage of the mRNA in a double-stranded RNA molecule formed by the base pairing of an mRNA with an miRNA.

Genes annotated directly (2):
- Ago3 (argonaute RISC catalytic subunit 3): enables, ISS; IEA; ISO
- Ago2 (argonaute RISC catalytic subunit 2): enables, IEA; ISO

Identifier: GO:0090624
Parent terms: is a RNA endonuclease activity producing 5'-phosphomonoesters, hydrolytic mechanism
